# nonsyndromic aplasia cutis congenita

Organism: Homo sapiens
Source: Alliance of Genome Resources disease annotations
Evidence codes: IAGP association of genotype and phenotype

A skin disease characterized by localized areas of missing skin that resemble ulcers or oopen wounds in new borns and that has material basis in heterozygous mutation in the BMS1 gene on chromosome 10q11.

Associated genes (1):
- BMS1 (BMS1 ribosome biogenesis factor): implicated, IAGP

Identifier: DOID:0080661
Synonyms: BMS1-RELATED CONDITION
Parent terms: is a ectodermal dysplasia
